# glial cell proliferation

Organism: Danio rerio
Source: ZFIN single-gene phenotypes, by affected structure or process
Aspect: biological process

The multiplication or reproduction of glial cells by cell division, resulting in the expansion of their population. Glial cells exist throughout the nervous system, and include Schwann cells, astrocytes, and oligodendrocytes among others.

Genes whose perturbation gives this phenotype (2):
- ascl1a (achaete-scute family bHLH transcription factor 1a): (decreased process quality) mi4Tg + MO1-ascl1a ZDB-PUB-110831-1
- lin28ab (lin-28 RNA binding posttranscriptional regulator Ab): (decreased process quality) mi4Tg + MO1-lin28ab ZDB-PUB-110831-1

Further genes annotated to more specific terms (1):
nrg1

Identifier: GO:0014009
Synonyms: glia proliferation
Parent terms: is a cell population proliferation; part of gliogenesis
Child terms with annotated genes: Schwann cell proliferation (1)
